snoRNA binding
Nakaseomyces glabratus CBS 138, Gene Ontology annotations

Binding to a small nucleolar RNA.

Identifier: GO:0030515
Parent terms: is a RNA binding
Aspect: molecular function
Evidence codes: IEA electronic annotation

Genes annotated directly: enables, IEA (5):
- CAGL0K06215g
- CAGL0J10802g
- CAGL0I09790g
- CAGL0A04015g
- CAGL0K05555g
